Relations of Homo sapiens TCF21 in curated interaction databases, through Pathway Commons

TCF21 interacts with APEX1 (IntAct/BioGRID) [PMID 20211142]; APLP1 (IntAct/BioGRID/HPRD) [PMID 16169070]; APP (IntAct) [PMID 32814053]; BBC3 (BIND) [PMID 15721256]; BCL2L11 (BIND) [PMID 15721256]; BMF (BIND) [PMID 15721256]; CCL1 (IntAct) [PMID 33179750]; CDC25B (BIND) [PMID 15721256]; GTF3C5 (IntAct/BioGRID) [PMID 20211142]; H1-5 (IntAct/BioGRID) [PMID 30021884]; HNF4A (BIND) [PMID 14988562]; HOXB6 (IntAct/BioGRID) [PMID 20211142]; HUWE1 (BIND) [PMID 15989957]; IL3 (IntAct) [PMID 33179750]; KLF15 (IntAct/BioGRID) [PMID 21988832]; LMO4 (IntAct/BioGRID/HPRD) [PMID 15231748]; MYOD1 (IntAct/BioGRID) [PMID 32296183]; SDCBP (IntAct/BioGRID) [PMID 32296183]; TCF12 (IntAct/BioGRID) [PMID 21771727, 32296183]; TCF3 (BioGRID/HPRD) [PMID 11591653, 21771727]; TCF4 (BioGRID) [PMID 21771727].